Organism: Homo sapiens
Source: Enrichr library Rummagene transcription factors
Set type: gene sets mined from supplementary tables of open-access papers
Resource: https://rummagene.com/

Genes (220):
AMOT, PXYLP1, STAT5A, F3, PPBP, VDR, TMEM131L, LGR4, NTN4, ABCC1, MILR1, ADORA2A, GAB3, SLC4A7, CXCL3, FBXO33, UPP1, SDC3, CCL20, PTPRO, TIMD4, TNFAIP6, TMEM120B, PLAUR, ACSL1,
FGD1, RAB7B, S100A2, IL1A, CD14, OSBPL3, ADGRG3, CCL18, CFAP74, ADAP2, GPR31, SESN3, SMOX, ADORA3, SLC66A1, SLC27A1, NFKB2, ITGB8, CCL3L3, RHOQ, SEMA4A, TMEM144, BATF3, NFIL3, SLC1A2,
CHST15, IER3, PTK7, IFNLR1, PDGFB, PALMD, CDCP1, NR3C2, IL1B, EHBP1L1, FAIM, RGCC, ZNF827, PTGES, GFOD1, DAPP1, GALC, SLC10A4, MGAT5, CXCL1, CCL3, SLC11A2, PLA2G2D, LRRC8D, IL12B,
GPR132, MCTP2, PNPLA8, THBD, GFPT2, IL27RA, TGM3, CAPN2, CSF3, PRNP, LOXL3, SAMSN1, CXCR4, SOX4, PCK2, ANXA4, GPRC5A, SLC16A6, TEK, PRKCE, LFNG, TTYH2, CALD1, HBEGF, STAC2,
MMP2, PPP3CC, PAPSS2, ARHGAP22, IGSF3, WNT9A, SLC40A1, GJA1, TNFRSF21, IL27, FMNL3, CCL22, SNAPC1, CEMIP2, CEMIP, RASGRP1, CYP1A1, SERPINB7, INHBA, ABCG1, FAM177A1, CDC42EP2, ITGB1, SLC7A11, TRIM36,
MTURN, NEK6, SERPINB2, CD72, NFKBIZ, FOSL2, IL1RAP, TNFSF15, TPST2, PIM2, SYT6, EFL1, CCL2, RGL1, CXCL11, IRS2, ARG2, SOWAHA, FOSL1, HMGN5, HMMR, MAP2K5, NT5C, CXCL2, MAMLD1,
ARHGAP25, TMEM151B, PLK3, IRAK2, AGPS, ATP1B1, HILPDA, VEGFA, TPMT, PLXNA1, MFSD2A, PTGS2, RFLNA, P2RY13, ZC3H12A, PFKFB3, FFAR2, GLIS1, PKIB, ERRFI1, AHCTF1, HTR7, OSM, ATP6V0A4, TNIP3,
GPR160, RAI14, IL23A, SLC24A4, CHD9, ZNF648, BTK, TNFAIP2, MAST4, GAS7, MSH2, GGA2, SOCS3, IRAK3, NT5DC2, SQLE, SYN1, ARC, GPR84, CCL3L1, INHBB, FSTL1, NFKBID, DUOXA2, FAM20A,
SH2D1B, CBFA2T3, METRNL, NRROS, PNP, KLF3, ZNF703, CMKLR1, GPR18, SEMA3C, PGM2, CSF2, EBI3, ARSG, SLCO4A1, LIPG, USP43, MPZL1, GNA15, SLC7A5

Set: PMC7468443-Data Sheet 5.xlsx-PolyIC 6H Over LPS 6h-Unnamed 7 IRF6
Study: PMC7468443
